Organism: Caenorhabditis elegans
Source: Gene Ontology annotations
Aspect: biological process
Evidence codes: IBA biological aspect of ancestor; IGI genetic interaction; IMP mutant phenotype

Genes annotated directly (12):
- apr-1 (Adenomatous polyposis coli protein;Adenomatous polyposis coli protein-related protein 1): involved in, IGI with hmp-2 (occurs in endodermal part of digestive tract; happens during embryo development; happens during endodermal digestive tract morphogenesis) PMID:20805471; IGI with hmp-2, frk-1 (occurs in endodermal part of digestive tract; happens during embryo development; happens during endodermal digestive tract morphogenesis) PMID:20805471; IMP (occurs in endodermal part of digestive tract; happens during endodermal digestive tract morphogenesis) PMID:20805471
- hmp-2 (Armadillo/beta-catenin-like repeat protein;Beta-catenin-like protein hmp-2): involved in, IGI with wrm-1, frk-1 (occurs in endodermal part of digestive tract; happens during embryo development; happens during endodermal digestive tract morphogenesis) PMID:20805471; IGI with apr-1 (occurs in endodermal part of digestive tract; happens during embryo development; happens during endodermal digestive tract morphogenesis) PMID:20805471; IGI with apr-1, frk-1 (occurs in endodermal part of digestive tract; happens during embryo development; happens during endodermal digestive tract morphogenesis) PMID:20805471; IBA
- pop-1 (Protein pop-1): involved in, IGI with bar-1 PMID:10952315; IBA
- egl-20 (Protein Wnt): involved in, IMP PMID:22074987; IMP (has input mom-5; has input mig-1) PMID:22619391; IBA
- sptf-2 (Specificity protein transcription factor 2): involved in, IMP PMID:24569038
- pry-1 (Axin-like protein pry-1): involved in, IMP PMID:17601533
- lit-1 (Serine/threonine kinase NLK): involved in, IMP (occurs in endodermal part of digestive tract; happens during endodermal digestive tract morphogenesis) PMID:20805471
- frk-1 (Fer-related kinase 1): involved in, IGI with hmp-2, wrm-1 (occurs in endodermal part of digestive tract; happens during embryo development; happens during endodermal digestive tract morphogenesis) PMID:20805471; IGI with hmp-2, apr-1 (occurs in endodermal part of digestive tract; happens during embryo development; happens during endodermal digestive tract morphogenesis) PMID:20805471
- mom-2 (Protein mom-2): involved in, IMP (occurs in endodermal part of digestive tract; happens during endodermal digestive tract morphogenesis) PMID:20805471; IBA
- mom-4 (Mitogen-activated protein kinase kinase kinase mom-4): involved in, IMP (occurs in endodermal part of digestive tract; happens during endodermal digestive tract morphogenesis) PMID:20805471
- bar-1 (Beta-catenin/armadillo-related protein 1): involved in, IGI with pop-1 PMID:10952315; IMP PMID:24569038; IBA
- wrm-1 (Armadillo repeat-containing protein wrm-1): involved in, IGI with hmp-2, frk-1 (occurs in endodermal part of digestive tract; happens during embryo development; happens during endodermal digestive tract morphogenesis) PMID:20805471; IMP (occurs in endodermal part of digestive tract; happens during endodermal digestive tract morphogenesis) PMID:20805471; IBA

Genes annotated directly: involved in, IBA (11):
- lin-44 (Abnormal cell lineage protein 44)
- mom-5 (Protein mom-5)
- cwn-2 (Protein Wnt-2)
- pygo-1 (BZIP domain-containing protein;SH3 domain-containing protein)
- cwn-1 (Protein Wnt-1)
- mig-1 (Frizzled-4)
- mig-5 (Segment polarity protein dishevelled homolog mig-5)
- cfz-2 (Frizzled-2)
- dsh-1 (DiSHevelled related)
- dsh-2 (DiSHevelled related)
- sfrp-1 (NTR domain-containing protein;Secreted frizzled-related protein 1;Secreted frizzled-related protein 5-like)

GO term: canonical Wnt signaling pathway
A type of Wnt signaling pathway in which Wnt binding to its receptor on the surface of a target cell results in the by propagation of the molecular signals via beta-catenin, and end with a change in transcription of target genes. In this pathway, the activated receptor signals via downstream effectors that result in the inhibition of beta-catenin phosphorylation, thereby preventing degradation of beta-catenin. Stabilized beta-catenin can then accumulate and travel to the nucleus to trigger changes in transcription of target genes.
Identifier: GO:0060070
Synonyms: canonical Wnt receptor signaling pathway; canonical Wnt-activated signaling pathway; Wnt receptor signaling pathway through beta-catenin; Wnt receptor signaling pathway via beta-catenin; Wnt receptor signalling pathway through beta-catenin
Parent terms: is a Wnt signaling pathway
